# regulation of ruffle assembly

Organism: Sus scrofa
Source: Gene Ontology annotations
Aspect: biological process
Evidence codes: IBA biological aspect of ancestor

Any process that modulates the frequency, rate or extent of ruffle assembly.

Genes annotated directly (1):
- SH3YL1 (SH3 and SYLF domain containing 1): involved in, IBA

Further genes annotated to more specific terms (10):
- ARHGAP24 (Rho GTPase activating protein 24)
- EPS8 (EGFR pathway substrate 8, signaling adaptor)
- EPS8L1 (EPS8 signaling adaptor L1)
- EPS8L2 (EPS8 signaling adaptor L2)
- EVL (Enah/Vasp-like)
- KANK1 (KN motif and ankyrin repeat domains 1)
- PLEKHM1 (pleckstrin homology and RUN domain containing M1)
- STAP1 (signal transducing adaptor family member 1)
- TACSTD2 (tumor associated calcium signal transducer 2)
- TSLIG3A (tRNA splicing ligase complex subunit 3A)

Identifier: GO:1900027
Synonyms: regulation of membrane ruffle formation; regulation of membrane ruffling
Parent terms: is a regulation of plasma membrane bounded cell projection assembly
Regulates: regulates ruffle assembly
Child terms with annotated genes: negative regulation of ruffle assembly (5); positive regulation of ruffle assembly (5)
